galactosylgalactosylxylosylprotein 3-beta-glucuronosyltransferase activity
Bos taurus, Gene Ontology annotations

Catalysis of the reaction: 3-O-(beta-D-galactosyl-(1->3)-beta-D-galactosyl-(1->4)-beta-D-xylosyl)-L-seryl-[protein] + UDP-alpha-D-glucuronate = 3-O-(beta-D-GlcA-(1->3)-beta-D-Gal-(1->3)-beta-D-Gal-(1->4)-beta-D-Xyl)-L-seryl-[protein] + H+ + UDP.

Identifier: GO:0015018
Parent terms: is a glucuronosyltransferase activity
Aspect: molecular function
Evidence codes: IBA biological aspect of ancestor; IEA electronic annotation

Genes annotated directly (3):
- B3GAT1 (beta-1,3-glucuronyltransferase 1): enables, IEA; IBA
- B3GAT2 (beta-1,3-glucuronyltransferase 2): enables, IEA
- B3GAT3 (beta-1,3-glucuronyltransferase 3): enables, IEA; IBA
